# VECURONIUM BROMIDE

Organism: Homo sapiens
Source: DSigDB
Evidence: approved drug, PubChem bioassay activity

Targets (10):
- CHRNA1 (cholinergic receptor nicotinic alpha 1 subunit)
- CHRNB1 (cholinergic receptor nicotinic beta 1 subunit)
- CHRND (cholinergic receptor nicotinic delta subunit)
- CHRNE (cholinergic receptor nicotinic epsilon subunit)
- CHRNG (cholinergic receptor nicotinic gamma subunit)
- ESR1 (estrogen receptor 1): Potency 33.4915 uM
- SLC22A2 (solute carrier family 22 member 2): IC50 3.5 uM
- SLC47A1 (solute carrier family 47 member 1): IC50 1.9 uM
- SLC47A2 (solute carrier family 47 member 2): IC50 25.2 uM
- SLC5A7 (solute carrier family 5 member 7)
